Organism: Homo sapiens
Source: Enrichr library lncHUB lncRNA Co-Expression
Set type: genes whose expression correlates most with the named gene across public RNA-seq samples
Resource: https://amp.pharm.mssm.edu/lnchub/

Genes (100):
- ACOD1 (aconitate decarboxylase 1)
- AIF1 (allograft inflammatory factor 1)
- ANKRD22 (ankyrin repeat domain 22)
- ANKRD36C (ankyrin repeat domain 36C)
- AOAH (acyloxyacyl hydrolase)
- APOBEC3H (apolipoprotein B mRNA editing enzyme catalytic subunit 3H)
- BATF (basic leucine zipper ATF-like transcription factor)
- C1QA (complement C1q A chain)
- C1QB (complement C1q B chain)
- CALHM6 (calcium homeostasis modulator family member 6)
- CCDC88B (coiled-coil and HOOK domain protein 88B)
- CCR5 (C-C motif chemokine receptor 5)
- CD2 (CD2 molecule)
- CD27 (CD27 molecule)
- CD300C (CD300c molecule)
- CD300LF (CD300 molecule like family member f)
- CD6 (CD6 molecule)
- CEACAM4 (CEA cell adhesion molecule 4)
- CLEC10A (C-type lectin domain containing 10A)
- CLEC4E (C-type lectin domain family 4 member E)
- CRTAM (cytotoxic and regulatory T cell molecule)
- CXCR3 (C-X-C motif chemokine receptor 3)
- CXCR6 (C-X-C motif chemokine receptor 6)
- CYBC1 (cytochrome b-245 chaperone 1)
- DCANP1 (dendritic cell associated nuclear protein 1)
- DOK2 (docking protein 2)
- FASLG (Fas ligand)
- FCGR1A (Fc gamma receptor Ia)
- FCGR1BP (Fc gamma receptor Ib, pseudogene)
- FCRL6 (Fc receptor like 6)
- GIMAP1-GIMAP5 (GIMAP1-GIMAP5 readthrough)
- GIMAP5 (GTPase, IMAP family member 5)
- GNGT2 (G protein subunit gamma transducin 2)
- GPR132 (G protein-coupled receptor 132)
- GPR25 (G protein-coupled receptor 25)
- GPR84 (G protein-coupled receptor 84)
- GTSF1L (gametocyte specific factor 1 like)
- GZMA (granzyme A)
- GZMB (granzyme B)
- GZMH (granzyme H)
- GZMK (granzyme K)
- GZMM (granzyme M)
- HCST (hematopoietic cell signal transducer)
- HK3 (hexokinase 3)
- HTRA4 (HtrA serine peptidase 4)
- IFNG (interferon gamma)
- IGFLR1 (IGF like family receptor 1)
- IKBKE (inhibitor of nuclear factor kappa B kinase subunit epsilon)
- IL12RB1 (interleukin 12 receptor subunit beta 1)
- IL4I1 (interleukin 4 induced 1)
- ITGB2 (integrin subunit beta 2)
- JAK3 (Janus kinase 3)
- KLRG1 (killer cell lectin like receptor G1)
- KRTAP19-2 (keratin associated protein 19-2)
- LAG3 (lymphocyte activating 3)
- LILRB1 (leukocyte immunoglobulin like receptor B1)
- LILRB4 (leukocyte immunoglobulin like receptor B4)
- LST1 (leukocyte specific transcript 1)
- MMP25 (matrix metallopeptidase 25)
- MT1H (metallothionein 1H)
- MT1HL1 (metallothionein 1H like 1)
- NCF1 (neutrophil cytosolic factor 1)
- NFAM1 (NFAT activating protein with ITAM motif 1)
- NFKBIE (NFKB inhibitor epsilon)
- NKG7 (natural killer cell granule protein 7)
- NR1H3 (nuclear receptor subfamily 1 group H member 3)
- NUP210L (nucleoporin 210 like)
- OR2T1 (olfactory receptor family 2 subfamily T member 1)
- OR4C46 (olfactory receptor family 4 subfamily C member 46)
- OR4K14 (olfactory receptor family 4 subfamily K member 14)
- OR5A2 (olfactory receptor family 5 subfamily A member 2)
- OR5AR1 (olfactory receptor family 5 subfamily AR member 1)
- OR5I1 (olfactory receptor family 5 subfamily I member 1)
- OR9G4 (olfactory receptor family 9 subfamily G member 4)
- PDCD1 (programmed cell death 1)
- PLA2G2D (phospholipase A2 group IID)
- PSMB10 (proteasome 20S subunit beta 10)
- PSTPIP1 (proline-serine-threonine phosphatase interacting protein 1)
- PTPRCAP (protein tyrosine phosphatase receptor type C associated protein)
- RASAL3 (RAS protein activator like 3)
- S1PR4 (sphingosine-1-phosphate receptor 4)
- SCIMP (SLP adaptor and CSK interacting membrane protein)
- SH2D2A (SH2 domain containing 2A)
- SHISAL2A (shisa like 2A)
- SIGLEC10 (sialic acid binding Ig like lectin 10)
- SIGLEC7 (sialic acid binding Ig like lectin 7)
- SIGLEC9 (sialic acid binding Ig like lectin 9)
- SIPA1 (signal-induced proliferation-associated 1)
- SIRPG (signal regulatory protein gamma)
- SLAMF7 (SLAM family member 7)
- SLAMF8 (SLAM family member 8)
- SLC2A6 (solute carrier family 2 member 6)
- SNX20 (sorting nexin 20)
- TIFAB (TIFA inhibitor)
- TIPE2 (TNF alpha induced protein 8 like 2)
- TNFRSF18 (TNF receptor superfamily member 18)
- TNFRSF4 (TNF receptor superfamily member 4)
- TRPM2 (transient receptor potential cation channel subfamily M member 2)
- VAMP5 (vesicle associated membrane protein 5)
- ZDHHC21 (zDHHC palmitoyltransferase 21)

Gene set: LINC01327
